Organism: Homo sapiens
Source: Harmonizome dataset GO Biological Process Annotations 2025
Set type: biological process
Association: gene-biological process associations from curated gene annotations
Measurement: association by literature curation

Genes (16):
- NR5A2 (nuclear receptor subfamily 5 group A member 2)
- NKX2-6 (NK2 homeobox 6)
- NIPBL (NIPBL cohesin loading factor)
- CDX1 (caudal type homeobox 1)
- PKD1 (polycystin 1, transient receptor potential channel interacting)
- CHD8 (chromodomain helicase DNA binding protein 8)
- MIXL1 (Mix paired-like homeobox)
- FOXF1 (forkhead box F1)
- FGFR2 (fibroblast growth factor receptor 2)
- SRP54 (signal recognition particle 54)
- CLMP (CXADR like cell adhesion molecule)
- KIT (KIT proto-oncogene, receptor tyrosine kinase)
- COBL (cordon-bleu WH2 repeat protein)
- CDX4 (caudal type homeobox 4)
- PTF1A (pancreas associated transcription factor 1a)
- CDX2 (caudal type homeobox 2)

Set: digestive system development
The process whose specific outcome is the progression of the digestive system over time, from its formation to the mature structure. The digestive system is the entire structure in which digestion takes place. Digestion is all of the physical, chemical, and biochemical processes carried out by multicellular organisms to break down ingested nutrients into components that may be easily absorbed and directed into metabolism. (Gene Ontology, GO_0055123)
Link: http://amigo.geneontology.org/amigo/term/GO:0055123
